Set: MP_ABNORMAL_CERVICAL_VERTEBRAE_MORPHOLOGY
Species: Mus musculus
Database: MSigDB 2026.2.Mm, Mammalian Phenotype Ontology
Description: any structural anomaly of any or all of the seven bony segments of the spine located anterior to the thoracic vertebrae and caudal to the skull
Exact source: MP:0003048

Members (120):
- Acvr1 (activin A receptor, type 1)
- Bmi1 (Bmi1 proto-oncogene, polycomb ring finger)
- Bmp4 (bone morphogenetic protein 4)
- Bmp5 (bone morphogenetic protein 5)
- Btg2 (BTG anti-proliferation factor 2)
- Cacna1s (calcium channel, voltage-dependent, L type, alpha 1S subunit)
- Cbx2 (chromobox 2)
- Ccn2 (cellular communication network factor 2)
- Cdk10 (cyclin dependent kinase 10)
- Cdx1 (caudal type homeobox 1)
- Cdx2 (caudal type homeobox 2)
- Cert1 (ceramide transporter 1)
- Chrd (chordin)
- Chtop (chromatin target of PRMT1)
- Chuk (conserved helix-loop-helix ubiquitous kinase)
- Cir1
- Col10a1 (collagen, type X, alpha 1)
- Cyp26a1 (cytochrome P450, family 26, subfamily a, polypeptide 1)
- Deaf1 (DEAF1, transcription factor)
- Dhrs3 (dehydrogenase/reductase 3)
- Dll3 (delta like canonical Notch ligand 3)
- Dmrt2 (doublesex and mab-3 related transcription factor 2)
- E2f6 (E2F transcription factor 6)
- Eya1 (EYA transcriptional coactivator and phosphatase 1)
- Fgfr1 (fibroblast growth factor receptor 1)
- Fgfr2 (fibroblast growth factor receptor 2)
- Fgfr3 (fibroblast growth factor receptor 3)
- Fgfrl1 (fibroblast growth factor receptor-like 1)
- Flnb (filamin, beta)
- Foxc1 (forkhead box C1)
- Fstl1 (follistatin-like 1)
- Fuz (fuzzy planar cell polarity protein)
- Gdf11 (growth differentiation factor 11)
- Gsc (goosecoid homeobox)
- Gt(ROSA)26Sor (gene trap ROSA 26, Philippe Soriano)
- H13 (histocompatibility 13)
- Hoxa3 (homeobox A3)
- Hoxa4 (homeobox A4)
- Hoxa5 (homeobox A5)
- Hoxa6 (homeobox A6)
- Hoxb2 (homeobox B2)
- Hoxb3 (homeobox B3)
- Hoxb4 (homeobox B4)
- Hoxb5 (homeobox B5)
- Hoxb6 (homeobox B6)
- Hoxb8 (homeobox B8)
- Hoxc8 (homeobox C8)
- Hoxd1 (homeobox D1)
- Hoxd3 (homeobox D3)
- Hoxd4 (homeobox D4)
- Hs2st1 (heparan sulfate 2-O-sulfotransferase 1)
- Hyal2 (hyaluronoglucosaminidase 2)
- Idua (iduronidase, alpha-L)
- Ift140 (intraflagellar transport 140)
- Kat6a (K(lysine) acetyltransferase 6A)
- Kmt2a (lysine (K)-specific methyltransferase 2A)
- Lfng (LFNG O-fucosylpeptide 3-beta-N-acetylglucosaminyltransferase)
- Lmo4 (LIM domain only 4)
- Ltbp3 (latent transforming growth factor beta binding protein 3)
- Mbtd1 (mbt domain containing 1)
- Mesp2 (mesoderm posterior 2)
- Mllt3 (myeloid/lymphoid or mixed-lineage leukemia; translocated to, 3)
- Msgn1 (mesogenin 1)
- Mtf2 (metal response element binding transcription factor 2)
- Myf5 (myogenic factor 5)
- Myf6 (myogenic factor 6)
- Myoz1 (myozenin 1)
- Ndc1 (NDC1 transmembrane nucleoporin)
- Nell1 (NEL-like 1)
- Nkx3-2 (NK3 homeobox 2)
- Npr2 (natriuretic peptide receptor 2)
- Pax1 (paired box 1)
- Pcgf2 (polycomb group ring finger 2)
- Pcgf6 (polycomb group ring finger 6)
- Pdgfra (platelet derived growth factor receptor, alpha polypeptide)
- Pds5a (PDS5 cohesin associated factor A)
- Pgap1 (post-GPI attachment to proteins 1)
- Pgap4 (post-GPI attachment to proteins GalNAc transferase 4)
- Phc1 (polyhomeotic 1)
- Phc2 (polyhomeotic 2)
- Pkdcc (protein kinase domain containing, cytoplasmic)
- Polb (polymerase (DNA directed), beta)
- Ppp5c (protein phosphatase 5, catalytic subunit)
- Psen1 (presenilin 1)
- Psip1 (PC4 and SFRS1 interacting protein 1)
- Rai1 (retinoic acid induced 1)
- Rara (retinoic acid receptor, alpha)
- Rarb (retinoic acid receptor, beta)
- Rarg (retinoic acid receptor, gamma)
- Ring1 (ring finger protein 1)
- Ripply1 (ripply transcriptional repressor 1)
- Rnf2 (ring finger protein 2)
- Rpl38 (ribosomal protein L38)
- Rps7 (ribosomal protein S7)
- Scmh1 (Scm polycomb group homolog 1)
- Scn8a (sodium channel, voltage-gated, type VIII, alpha)
- Sema3a (sema domain, immunoglobulin domain (Ig), short basic domain, secreted, (semaphorin) 3A)
- Sf3b1 (splicing factor 3b, subunit 1)
- Sf3b4 (splicing factor 3b, subunit 4)
- Sh3pxd2a (SH3 and PX domains 2A)
- Shh (sonic hedgehog signaling molecule)
- Six1 (sine oculis-related homeobox 1)
- Ski (ski proto-oncogene)
- Sox5 (SRY (sex determining region Y)-box 5)
- Sp3 (trans-acting transcription factor 3)
- Suz12 (SUZ12 polycomb repressive complex 2 subunit)
- T (brachyury, T-box transcription factor T)
- Tasp1 (taspase, threonine aspartase 1)
- Tbx1 (T-box 1)
- Tbx15 (T-box 15)
- Tbx18 (T-box18)
- Tbx6 (T-box 6)
- Tcf15 (transcription factor 15)
- Tenm4 (teneurin transmembrane protein 4)
- Tshz1 (teashirt zinc finger family member 1)
- Twsg1 (twisted gastrulation BMP signaling modulator 1)
- Wbp11 (WW domain binding protein 11)
- Wfikkn1 (WAP, FS, Ig, KU, and NTR-containing protein 1)
- Wnt3a (WNT family member 3A)
- Wnt9a (WNT family member 9A)
